Organism: Homo sapiens
Source: Harmonizome dataset DisGeNET Gene-Disease Associations
Set type: disease
Association: gene-disease associations curated from genetic association studies
Measurement: genetic association by data aggregation from genome-wide association and other genetic association studies

Genes (20):
- ALX1 (ALX homeobox 1)
- ALX3 (ALX homeobox 3)
- ALX4 (ALX homeobox 4)
- CACNA1S (calcium voltage-gated channel subunit alpha1 S)
- CAT (catalase)
- CREBBP (CREB binding lysine acetyltransferase)
- EP300 (EP300 lysine acetyltransferase)
- EXT2 (exostosin glycosyltransferase 2)
- FGFR2 (fibroblast growth factor receptor 2)
- IL6 (interleukin 6)
- MSX2 (msh homeobox 2)
- PHF21A (PHD finger protein 21A)
- PRDM5 (PR/SET domain 5)
- QTRT1 (queuine tRNA-ribosyltransferase catalytic subunit 1)
- RPS19 (ribosomal protein S19)
- SCN4A (sodium voltage-gated channel alpha subunit 4)
- TNF (tumor necrosis factor)
- TWIST1 (twist family bHLH transcription factor 1)
- UGT8 (UDP glycosyltransferase 8)
- USP14 (ubiquitin specific peptidase 14)

Gene set: Parietal Foramina
NT MGI. (Human Disease Ontology, DOID_0060285)
Link: https://www.disgenet.org/browser/0/1/0/C1865044
